glutathione synthetase deficiency with 5-oxoprolinuria
Danio rerio, Alliance of Genome Resources disease annotations

A glutathione synthetase deficiency that is characterized by massive urinary excretion of 5-oxoproline, metabolic acidosis, hemolytic anemia, and central nervous system damage and that has material basis in homozygous or compound heterozygous mutation in the gene encoding glutathione synthetase (GSS) on chromosome 20q11. The metabolic defect results in decreased levels of cellular glutathione, which overstimulates the synthesis of gamma-glutamylcysteine and its subsequent conversion to 5-oxoproline.

Identifier: DOID:0081034
Synonyms: 5-oxoprolinemia; 5-oxoprolinuria; 5-oxoprolinuria due to glutathione synthetase deficiency; GSSD
Parent terms: is a autosomal recessive disease; is a glutathione synthetase deficiency
Evidence codes: IEA electronic annotation

Associated genes (1):
- gss (glutathione synthetase): implicated via orthology, IEA based on GSS (Hsa)
